microRNA set: RP11-1021N1.2
Species: Homo sapiens
Database: miEAA, NPInter mature

microRNAs (1):
hsa-miR-106a-3p
